microRNA set: endoribonuclease complex (GO:1902555)
Species: Homo sapiens
Database: miEAA, GO Annotations indirect mature

microRNAs (37):
hsa-miR-7-5p, hsa-miR-548au-3p, hsa-miR-6715b-5p, hsa-miR-671-5p, hsa-miR-548m, hsa-miR-23b-3p, hsa-miR-4514, hsa-miR-383-5p, hsa-miR-589-5p, hsa-miR-101-3p, hsa-miR-3646, hsa-miR-124-3p, hsa-miR-34a-5p, hsa-miR-23a-3p, hsa-miR-524-5p, hsa-miR-3925-5p, hsa-miR-449a, hsa-miR-7849-3p, hsa-miR-221-3p, hsa-miR-653-5p, hsa-miR-323a-3p, hsa-miR-4692, hsa-miR-21-5p, hsa-miR-432-3p, hsa-miR-4269,
hsa-miR-634, hsa-miR-4742-5p, hsa-miR-4772-5p, hsa-miR-577, hsa-miR-93-5p, hsa-miR-130a-5p, hsa-miR-582-5p, hsa-miR-23c, hsa-miR-520d-5p, hsa-miR-34c-5p, hsa-miR-1252-3p, hsa-miR-449b-5p
